Organism: Schizosaccharomyces pombe
Source: PomBase single-locus phenotype annotations

Genes whose perturbation gives this phenotype (1):
- tor1 (TORC2 serine/threonine protein kinase Tor1): tor1delta (deletion, microscopy) PMID:21035342

Phenotype: abolished protein localization to cell periphery during vegetative growth
A cell phenotype observed in the vegetative growth phase of the life cycle in which the localization of a protein to the cell periphery does not occur.
Identifier: FYPO:0005571
Synonyms: abolished protein localisation to cell periphery during vegetative growth; protein localization to cell periphery abolished during vegetative growth
Parent terms: is a abolished protein localization during vegetative growth; is a abnormal protein localization to cell periphery during vegetative growth
